Organism: Mus musculus (genes given as human orthologs)
Source: Harmonizome dataset MPO Gene-Phenotype Associations
Set type: phenotype
Association: gene-phenotype associations from phenotyping studies of knockout mice
Measurement: association by various assays depending on phenotype

Genes (37):
- ABCA1 (ATP binding cassette subfamily A member 1)
- ADCYAP1 (adenylate cyclase activating polypeptide 1)
- AFP (alpha fetoprotein)
- AKR1C3 (aldo-keto reductase family 1 member C3)
- BMAL1 (basic helix-loop-helix ARNT like 1)
- CBS (cystathionine beta-synthase)
- CDK4 (cyclin dependent kinase 4)
- CLOCK (clock circadian regulator)
- CNR1 (cannabinoid receptor 1)
- CSF2 (colony stimulating factor 2)
- CYP11B2 (cytochrome P450 family 11 subfamily B member 2)
- DDR2 (discoidin domain receptor tyrosine kinase 2)
- EGR1 (early growth response 1)
- ESR1 (estrogen receptor 1)
- FSHB (follicle stimulating hormone subunit beta)
- FSHR (follicle stimulating hormone receptor)
- FZD4 (frizzled class receptor 4)
- GNRH1 (gonadotropin releasing hormone 1)
- GNRHR (gonadotropin releasing hormone receptor)
- HPGD (15-hydroxyprostaglandin dehydrogenase)
- INHBA (inhibin subunit beta A)
- IRS2 (insulin receptor substrate 2)
- KPNA1 (karyopherin subunit alpha 1)
- LHB (luteinizing hormone subunit beta)
- LHCGR (luteinizing hormone/choriogonadotropin receptor)
- MARK2 (microtubule affinity regulating kinase 2)
- MBOAT4 (membrane bound ghrelin O-acyltransferase MBOAT4)
- NOS3 (nitric oxide synthase 3)
- NR2F2 (nuclear receptor subfamily 2 group F member 2)
- NR5A1 (nuclear receptor subfamily 5 group A member 1)
- NR5A2 (nuclear receptor subfamily 5 group A member 2)
- POR (cytochrome p450 oxidoreductase)
- PRLR (prolactin receptor)
- PTGS1 (prostaglandin-endoperoxide synthase 1)
- RBMS1 (RNA binding motif single stranded interacting protein 1)
- TIMP1 (TIMP metallopeptidase inhibitor 1)
- TSHR (thyroid stimulating hormone receptor)

Set: abnormal progesterone level
anomaly in the concentration of the antiestrogenic steroid released by the corpus luteum that stimulates the uterus to prepare for pregnancy (Mammalian Phenotype Ontology, MP_0011384)
Link: http://www.informatics.jax.org/searches/Phat.cgi?id=MP:0011384
